HIF-prolyl hydroxylase 2 (HPH-2)
Therapeutic Target Database, patented-recorded target

Gene: EGLN1
Synonyms: SM-20; Prolyl hydroxylase domain-containing protein 2; PHD2; Hypoxia-inducible factor prolyl hydroxylase 2; HPH-2; HIF-PH2; Egl nine homolog 1; C1orf12
Class: Paired donor oxygen oxidoreductase
EC number: EC 1.14.11.29
Function: Cellular oxygen sensor that catalyzes, under normoxic conditions, the post-translational formation of 4-hydroxyproline in hypoxia-inducible factor (HIF) alpha proteins. Hydroxylates a specific proline found in each of the oxygen-dependent degradation (ODD) domains (N-terminal, NODD, and C-terminal, CODD) of HIF1A. Also hydroxylates HIF2A. Has a preference for the CODD site for both HIF1A and HIF1B. Hydroxylated HIFs are then targeted for proteasomal degradation via the von Hippel-Lindau ubiquitination complex. Under hypoxic conditions, the hydroxylation reaction is attenuated allowing HIFs to escape degradation resulting in their translocation to the nucleus, heterodimerization with HIF1B, and increased expression of hypoxy-inducible genes. EGLN1 is the most important isozyme under normoxia and, through regulating the stability of HIF1, involved in various hypoxia-influenced processes such as angiogenesis in retinal and cardiac functionality. Target proteins are preferentially recognized via a LXXLAP motif.

Drugs by highest clinical status
Phase 3: FG-4592
Patented: US9422240, 1-298 (inhibitor); US8598210, Table XV, 2 (inhibitor); US8536181, A41 (inhibitor); US8598210, Table XV, 5 (inhibitor); US8536181, C17 (inhibitor); US8598210, Table XV, 4 (inhibitor); US8921389, 210 (inhibitor); US8536181, C35 (inhibitor); US10100051, Compound 2 (inhibitor); US8921389, 2 (inhibitor); US9422240, 1-282 (inhibitor); US10100051, Compound 1 (inhibitor); US10100051, Compound 10 (inhibitor); US9340511, 2 (inhibitor); US10149841, Compound 19 (inhibitor); US8536181, C14 (inhibitor); US8921389, 22 (inhibitor); US10149841, Compound 1 (inhibitor); US9422240, 1-297 (inhibitor); US9422240, 1-286 (inhibitor); US9340511, 5 (inhibitor); US9340511, 6 (inhibitor); US10149841, Compound 5 (inhibitor); US8598210, Table XV, 1 (inhibitor); US10149841, Compound 9 (inhibitor); US9409892, 59 (inhibitor); US9409892, 148 (inhibitor); US9340511, 7 (inhibitor); US9409892, 19 (inhibitor); US10100051, Compound 11 (inhibitor); US9409892, 136 (inhibitor); US8921389, 123 (inhibitor); US8921389, 1 (inhibitor)
Investigative: KRH-102053 (activator); IOX2 (inhibitor); IOX1 (inhibitor)
